regulation of protein localization to adherens junction
Sus scrofa, Gene Ontology annotations

Any process that modulates the frequency, rate or extent of protein localization to adherens junction. An adherens junction is a cell-cell junction composed of the epithelial cadherin-catenin complex at which the cytoplasmic face of the plasma membrane is attached to actin filaments.

Identifier: GO:1904702
Synonyms: regulation of protein localisation in cell-cell adherens junction; regulation of protein localisation to cell-cell adherens junction; regulation of protein localization in cell-cell adherens junction
Parent terms: is a regulation of protein localization to cell-cell junction
Regulates: regulates protein localization to adherens junction
Child terms with annotated genes: positive regulation of protein localization to adherens junction (1)
Aspect: biological process
Evidence codes: IEA electronic annotation

Genes annotated directly (1):
- VCL (vinculin): involved in, IEA

Further genes annotated to more specific terms (1):
DSG3
